Organism: Homo sapiens
Source: miEAA, miRWalk GO mature

microRNAs (111):
- hsa-miR-182-5p
- hsa-miR-615-3p
- hsa-miR-215-5p
- hsa-miR-92a-3p
- hsa-miR-375-3p
- hsa-miR-192-5p
- hsa-miR-93-5p
- hsa-miR-30d-5p
- hsa-miR-504-5p
- hsa-miR-29b-3p
- hsa-miR-148a-3p
- hsa-miR-149-5p
- hsa-miR-26b-5p
- hsa-miR-34a-5p
- hsa-miR-29c-3p
- hsa-miR-193b-3p
- hsa-miR-186-5p
- hsa-miR-744-5p
- hsa-miR-214-3p
- hsa-miR-154-5p
- hsa-miR-31-3p
- hsa-miR-122-5p
- hsa-miR-146a-5p
- hsa-miR-26a-5p
- hsa-miR-324-5p
- hsa-miR-425-5p
- hsa-let-7a-5p
- hsa-miR-16-2-3p
- hsa-miR-29a-3p
- hsa-miR-296-3p
- hsa-miR-505-3p
- hsa-miR-30e-5p
- hsa-miR-150-5p
- hsa-miR-155-5p
- hsa-miR-326
- hsa-miR-224-5p
- hsa-miR-17-5p
- hsa-miR-33a-5p
- hsa-miR-185-5p
- hsa-let-7d-5p
- hsa-miR-130b-3p
- hsa-miR-125b-5p
- hsa-let-7c-5p
- hsa-miR-19a-3p
- hsa-miR-144-3p
- hsa-miR-137-3p
- hsa-miR-124-3p
- hsa-miR-455-3p
- hsa-miR-27a-3p
- hsa-miR-16-5p
- hsa-miR-93-3p
- hsa-miR-125a-5p
- hsa-miR-1301-3p
- hsa-miR-19b-3p
- hsa-miR-590-3p
- hsa-miR-195-5p
- hsa-let-7b-5p
- hsa-miR-222-3p
- hsa-miR-15a-5p
- hsa-miR-183-5p
- hsa-miR-608
- hsa-miR-10b-5p
- hsa-miR-107
- hsa-miR-605-5p
- hsa-miR-338-3p
- hsa-miR-1914-3p
- hsa-miR-380-5p
- hsa-miR-181b-5p
- hsa-miR-335-5p
- hsa-miR-454-5p
- hsa-miR-421
- hsa-miR-485-5p
- hsa-miR-181a-5p
- hsa-miR-1285-3p
- hsa-miR-21-5p
- hsa-miR-30a-5p
- hsa-miR-424-5p
- hsa-miR-221-3p
- hsa-miR-98-5p
- hsa-miR-1226-3p
- hsa-miR-25-3p
- hsa-miR-130a-3p
- hsa-miR-330-3p
- hsa-miR-331-3p
- hsa-miR-20a-5p
- hsa-miR-340-5p
- hsa-miR-22-3p
- hsa-miR-1260b
- hsa-miR-454-3p
- hsa-miR-128-3p
- hsa-miR-519a-3p
- hsa-miR-103a-3p
- hsa-let-7d
- hsa-miR-1245a
- hsa-miR-196a-5p
- hsa-miR-148b-3p
- hsa-miR-106b-5p
- hsa-miR-101-3p
- hsa-miR-484
- hsa-miR-612
- hsa-miR-23a-3p
- hsa-miR-769-5p
- hsa-miR-320c
- hsa-miR-32-5p
- hsa-miR-374b-5p
- hsa-miR-18a-5p
- hsa-miR-216a-5p
- hsa-miR-1-3p
- hsa-miR-19b-1-5p
- hsa-miR-30b-5p
- hsa-miR-374a-5p

microRNA set: GO0035264 multicellular organism growth
